Organism: Homo sapiens
Source: DSigDB
Evidence: kinase inhibitor profiling, MRC panel

Targets (32):
- PKN2 (protein kinase N2): 8.0% of control activity at 1.00uM; 3.0% of control activity at 10.00uM
- DYRK2 (dual specificity tyrosine phosphorylation regulated kinase 2): 4.0% of control activity at 10.00uM
- CAMKK2 (calcium/calmodulin dependent protein kinase kinase 2): 7.0% of control activity at 10.00uM
- CDK2 (cyclin dependent kinase 2): 5.0% of control activity at 10.00uM
- HIPK2 (homeodomain interacting protein kinase 2): 13.0% of control activity at 10.00uM
- DYRK1A (dual specificity tyrosine phosphorylation regulated kinase 1A): 2.0% of control activity at 1.00uM; 1.0% of control activity at 10.00uM
- ROCK2 (Rho associated coiled-coil containing protein kinase 2): 10.0% of control activity at 10.00uM
- MELK (maternal embryonic leucine zipper kinase): 12.0% of control activity at 10.00uM
- MYLK (myosin light chain kinase): 14.0% of control activity at 10.00uM
- NUAK1 (NUAK family kinase 1): 12.0% of control activity at 10.00uM
- NEK2 (NIMA related kinase 2): 10.0% of control activity at 10.00uM
- MAPK12 (mitogen-activated protein kinase 12): 11.0% of control activity at 10.00uM
- TSSK1B (testis specific serine kinase 1B): 9.0% of control activity at 10.00uM
- DYRK3 (dual specificity tyrosine phosphorylation regulated kinase 3): 14.0% of control activity at 1.00uM; 4.0% of control activity at 10.00uM
- MAPK15 (mitogen-activated protein kinase 15): 8.0% of control activity at 1.00uM; 2.0% of control activity at 10.00uM
- PRKAA2 (protein kinase AMP-activated catalytic subunit alpha 2): 10.0% of control activity at 10.00uM
- TAOK1 (TAO kinase 1): 13.0% of control activity at 10.00uM
- SGK1 (serum/glucocorticoid regulated kinase 1): 14.0% of control activity at 10.00uM
- RIPK2 (receptor interacting serine/threonine kinase 2): 12.0% of control activity at 1.00uM; 5.0% of control activity at 10.00uM
- MINK1 (misshapen like kinase 1): 12.0% of control activity at 1.00uM; 4.0% of control activity at 10.00uM
- MAP4K2 (mitogen-activated protein kinase kinase kinase kinase 2): 8.0% of control activity at 1.00uM; 3.0% of control activity at 10.00uM
- CLK2 (CDC like kinase 2): 6.0% of control activity at 1.00uM; 1.0% of control activity at 10.00uM
- PIM3 (Pim-3 proto-oncogene, serine/threonine kinase): 14.0% of control activity at 10.00uM
- CHEK1 (checkpoint kinase 1): 13.0% of control activity at 10.00uM
- CHEK2 (checkpoint kinase 2): 8.0% of control activity at 10.00uM
- AURKB (aurora kinase B): 13.0% of control activity at 10.00uM
- PIM1 (Pim-1 proto-oncogene, serine/threonine kinase): 12.0% of control activity at 1.00uM; 2.0% of control activity at 10.00uM
- MKNK2 (MAPK interacting serine/threonine kinase 2): 14.0% of control activity at 10.00uM
- PRKD1 (protein kinase D1): 15.0% of control activity at 10.00uM
- IRAK1 (interleukin 1 receptor associated kinase 1): 5.0% of control activity at 10.00uM
- MAP4K3 (mitogen-activated protein kinase kinase kinase kinase 3): 11.0% of control activity at 10.00uM
- RPS6KA1 (ribosomal protein S6 kinase A1): 15.0% of control activity at 10.00uM

Compound: RO-3306
